Glycerol-3-phosphate acyltransferases (GPAT)
Homo sapiens, HGNC gene groups

References: PMID:18658143.

Identifier: HGNC group 1035

Members (4):
- GPAM (glycerol-3-phosphate acyltransferase, mitochondrial)
- GPAT4 (glycerol-3-phosphate acyltransferase 4)
- GPAT2 (glycerol-3-phosphate acyltransferase 2, mitochondrial)
- GPAT3 (glycerol-3-phosphate acyltransferase 3)
